Organism: Homo sapiens
Source: DisGeNET, all sources
Class: Mental or Behavioral Dysfunction

Score below 0.1, mostly text-mined (81):
- CASP3 (caspase 3)
- FN1 (fibronectin 1)
- CAV1 (caveolin 1)
- ROS1 (ROS proto-oncogene 1, receptor tyrosine kinase)
- ACTB (actin beta)
- APEX1 (apurinic/apyrimidinic endodeoxyribonuclease 1)
- APOA1 (apolipoprotein A1)
- ARR3 (arrestin 3)
- TSPO (translocator protein)
- CASR (calcium sensing receptor)
- CAT (catalase)
- CDH1 (cadherin 1)
- CHRM3 (cholinergic receptor muscarinic 3)
- CRY2 (cryptochrome circadian regulator 2)
- CSE1L (chromosome segregation 1 like)
- CTNND1 (catenin delta 1)
- CXADR (CXADR cell adhesion molecule)
- CYLD (CYLD lysine 63 deubiquitinase)
- DSG1 (desmoglein 1)
- ELK3 (ETS transcription factor ELK3)
- ENDOG (endonuclease G)
- ERBB2 (erb-b2 receptor tyrosine kinase 2)
- GFAP (glial fibrillary acidic protein)
- MCHR1 (melanin concentrating hormone receptor 1)
- HSPA1A (heat shock protein family A (Hsp70) member 1A)
- HSPA1B (heat shock protein family A (Hsp70) member 1B)
- HSPA2 (heat shock protein family A (Hsp70) member 2)
- HSPA4 (heat shock protein family A (Hsp70) member 4)
- HSPA5 (heat shock protein family A (Hsp70) member 5)
- TNC (tenascin C)
- IL17A (interleukin 17A)
- LYZ (lysozyme)
- SMAD3 (SMAD family member 3)
- SMAD4 (SMAD family member 4)
- NOS3 (nitric oxide synthase 3)
- PAEP (progestagen associated endometrial protein)
- PDGFRB (platelet derived growth factor receptor beta)
- PKD1 (polycystin 1, transient receptor potential channel interacting)
- PLN (phospholamban)
- PLXNA2 (plexin A2)
- PRKAR1A (protein kinase cAMP-dependent type I regulatory subunit alpha)
- MAPK8 (mitogen-activated protein kinase 8)
- PRNP (prion protein (Kanno blood group))
- RBP4 (retinol binding protein 4)
- ROCK1 (Rho associated coiled-coil containing protein kinase 1)
- RPE (ribulose-5-phosphate-3-epimerase)
- RYR1 (ryanodine receptor 1)
- RYR2 (ryanodine receptor 2)
- CXCL12 (C-X-C motif chemokine ligand 12)
- SLC1A5 (solute carrier family 1 member 5)
- SMN1 (survival of motor neuron 1, telomeric)
- SMN2 (survival of motor neuron 2, centromeric)
- SPG7 (SPG7 matrix AAA peptidase subunit, paraplegin)
- TGFBI (transforming growth factor beta induced)
- TRPC6 (transient receptor potential cation channel subfamily C member 6)
- RIPK1 (receptor interacting serine/threonine kinase 1)
- MAPKAPK2 (MAPK activated protein kinase 2)
- EIF2AK3 (eukaryotic translation initiation factor 2 alpha kinase 3)
- HOMER1 (homer scaffold protein 1)
- GDF15 (growth differentiation factor 15)
- BCAR1 (BCAR1 scaffold protein, Cas family member)
- NR1I3 (nuclear receptor subfamily 1 group I member 3)
- EDIL3 (EGF like and discoidin domains 3)
- TRIM13 (tripartite motif containing 13)
- SPRY2 (sprouty RTK signaling antagonist 2)
- RAMP2 (receptor activity modifying protein 2)
- CAMSAP2 (calmodulin regulated spectrin associated protein family member 2)
- GEMIN5 (gem nuclear organelle associated protein 5)
- ANGPTL3 (angiopoietin like 3)
- RMC1 (regulator of MON1-CCZ1)
- EHD2 (EH domain containing 2)
- FAM20A (FAM20A golgi associated secretory pathway pseudokinase)
- TNMD (tenomodulin)
- EBPL (EBP like)
- BMF (Bcl2 modifying factor)
- STRC (stereocilin)
- CEACAM16 (CEA cell adhesion molecule 16, tectorial membrane component)
- CXADRP1 (CXADR pseudogene 1)
- MFT2 (Trichoepithelioma, multiple familial, 2)
- LINC01672 (long independently transcribed non-coding RNA 1672)
- TMX2-CTNND1 (TMX2-CTNND1 readthrough (NMD candidate))

Disease: Aloof
UMLS: C0860659
